rno05416 Viral myocarditis
Rattus norvegicus, miEAA, miRWalk Pathways mature

microRNAs (4):
- rno-miR-16-5p
- rno-miR-15a-5p
- rno-miR-133a-3p
- rno-miR-322-5p
